Gene set: MP_ABNORMAL_ADRENAL_GLAND_WEIGHT
Species: Mus musculus
Database: MSigDB 2026.2.Mm, Mammalian Phenotype Ontology
Description: abnormal weight of the pair of endocrine glands located above the kidney that are responsible for steroid hormone secretion from the cortex and neurotransmitter (such as epinephrine and norepinephrine) secretion from the medulla
Exact source: MP:0012689

Members (6):
Wwox, Ppargc1a, Zfp521, Kiss1r, Lhcgr, Cyp27a1
